Organism: Homo sapiens
Source: miEAA, SM2miR mature

microRNAs (53):
hsa-let-7a-5p, hsa-let-7g-3p, hsa-miR-103a-3p, hsa-miR-106b-3p, hsa-miR-124-5p, hsa-miR-125a-5p, hsa-miR-135b-5p, hsa-miR-140-5p, hsa-miR-146b-5p, hsa-miR-148a-3p, hsa-miR-15a-5p, hsa-miR-15b-5p, hsa-miR-16-5p, hsa-miR-181a-3p, hsa-miR-181a-5p, hsa-miR-181b-5p, hsa-miR-181d-5p, hsa-miR-186-3p, hsa-miR-195-5p, hsa-miR-196a-5p, hsa-miR-199a-3p, hsa-miR-19a-3p, hsa-miR-200c-3p, hsa-miR-203a-3p, hsa-miR-204-5p,
hsa-miR-20a-5p, hsa-miR-21-5p, hsa-miR-210-3p, hsa-miR-216a-5p, hsa-miR-216b-5p, hsa-miR-217-5p, hsa-miR-22-3p, hsa-miR-23a-3p, hsa-miR-23b-3p, hsa-miR-24-3p, hsa-miR-25-3p, hsa-miR-25-5p, hsa-miR-26a-5p, hsa-miR-27a-3p, hsa-miR-34a-5p, hsa-miR-34b-5p, hsa-miR-34c-5p, hsa-miR-374a-5p, hsa-miR-503-5p, hsa-miR-510-5p, hsa-miR-514a-3p, hsa-miR-598-5p, hsa-miR-7-5p, hsa-miR-92a-1-5p, hsa-miR-92a-3p,
hsa-miR-93-5p, hsa-miR-95-5p, hsa-miR-98-5p

microRNA set: Curcumin
